# protein localization to chromosome, telomeric region

Organism: Caenorhabditis elegans
Source: Gene Ontology annotations
Aspect: biological process
Evidence codes: IBA biological aspect of ancestor

Any process in which a protein is transported to, or maintained at, the telomeric region of a chromosome.

Genes annotated directly (1):
- F45F2.10 (ANK_REP_REGION domain-containing protein): involved in, IBA

Identifier: GO:0070198
Synonyms: protein localisation to chromosome, telomeric region; protein localization to telomere
Parent terms: is a protein localization to chromosome
